# lamina propria of ductus deferens

Organism: Mus musculus
Source: Alliance of Genome Resources curated wild-type expression
Aspect: anatomical structure

Genes expressed here (1):
- Scmh1 (Scm polycomb group homolog 1): (TS25, RNA in situ) PMID:21905163

Identifier: EMAPA:36420
Parent terms: part of ductus deferens
